Organism: Rattus norvegicus
Source: Alliance of Genome Resources disease annotations
Evidence codes: IEA electronic annotation

Associated genes (1):
- Cyp19a1 (cytochrome P450, family 19, subfamily a, polypeptide 1): implicated via orthology, IEA based on CYP19A1 (Hsa), Cyp19a1 (Mmu)

Disease: aromatase excess syndrome
A reproductive system disease characterized by increased extraglandular aromatization of steroids resulting in heterosexual precocity in males and isosexual precocity in females, and has material basis in autosomal dominant inheritance of fusion of the aromatase gene (CYP19A1) with various partners, brought about by translocations and resulting in gain of function of the CYP19A1 gene.
Identifier: DOID:0090122
Synonyms: AEXS; aromatase deficiency; familial gynecomastia; familial gynecomastia, due to increased aromatase activity; familial hyperestrogenism; female pseudohermaphroditism due to placental aromatase deficiency
Parent terms: is a gynecomastia; is a reproductive system disease; is a inherited metabolic disorder
